Organism: Bos taurus
Source: Gene Ontology annotations
Aspect: molecular function
Evidence codes: IBA biological aspect of ancestor; IEA electronic annotation

Genes annotated directly (2):
- EREG (epiregulin): enables, IBA; IEA
- HBEGF: enables, IBA; IEA

Genes annotated directly: enables, IEA (10):
FER EFEMP1 SOCS5 AGR2 SNX2 VAV3 CCDC88A VAV2 SNX1 GRB2

Genes annotated directly: enables, IBA (4):
BTC, GRAP, AREG, LINGO1

GO term: epidermal growth factor receptor binding
Binding to an epidermal growth factor receptor.
Identifier: GO:0005154
Synonyms: EGF receptor binding; EGFR binding; TGF-alpha receptor binding; TGFalpha receptor binding; transforming growth factor alpha receptor binding
Parent terms: is a growth factor receptor binding
